Organism: Mus musculus
Source: Gene Ontology annotations
Aspect: biological process
Evidence codes: IDA direct assay; IEA electronic annotation; IMP mutant phenotype; ISO sequence orthology

Genes annotated directly (3):
- Notch1 (notch 1): involved in, IDA (occurs in aortic valve; part of aortic valve morphogenesis) PMID:26491108; IMP (occurs in pulmonary valve; part of pulmonary valve morphogenesis) PMID:26491108; IMP (occurs in aortic valve leaflet; part of aortic valve morphogenesis) PMID:26491108
- Bmpr2 (bone morphogenetic protein receptor type 2): involved in, IMP (occurs in semi-lunar valve; part of semi-lunar valve development) PMID:19409885
- Tbx3 (T-box 3): involved in, IEA; ISO

GO term: negative regulation of cell proliferation involved in heart morphogenesis
Any process that stops, prevents, or reduces the frequency, rate or extent of cell proliferation involved in heart morphogenesis.
Identifier: GO:2000137
Parent terms: is a negative regulation of cell population proliferation; is a regulation of cell proliferation involved in heart morphogenesis
Regulates: negatively regulates cell proliferation involved in heart morphogenesis
